increased aggression towards female mice
Mus musculus, Mouse Genome Informatics, Mammalian Phenotype annotations of single-gene genotypes

when compared to controls, subjects exhibit greater than the normal level of domineering, assaultive posture and/or hostile physical action toward female mice

Identifier: MP:0001356
Synonyms: aggression towards females
Parent terms: is a increased aggression towards mice

Genes whose perturbation gives this phenotype (3):
- Crtc1 (CREB regulated transcription coactivator 1): Crtc1<Gt(XK522)Byg>/Crtc1<Gt(XK522)Byg> PMID:22592058
- Esr1 (estrogen receptor 1 (alpha)): Esr1<tm1Ksk>/Esr1<tm1Ksk> PMID:9832446
- Tph2 (tryptophan hydroxylase 2): Tph2<tm1Bdr>/Tph2<tm1Bdr> PMID:19520831
